# pupal epidermis

Organism: Drosophila melanogaster
Source: FlyBase phenotype annotations (phenotypic class, or the anatomical structure affected)

Epidermis of the pupa.

Genes whose perturbation gives this phenotype (4):
- cos (costa): cos<5> PMID:3596008
- Hr38 (Hormone receptor-like in 38): Hr38<56> PMID:9649534
- kkv (krotzkopf verkehrt): kkv<unspecified> (somatic clone) PMID:15747378
- Swip-1 (Swiprosin-1): Swip-1<Δ1> PMID:35524157

Identifier: FBbt:00005400
Parent terms: is a epidermis; part of pupal integumentary system
